epidermis development (GO:0008544)
Homo sapiens, miEAA, GO Annotations indirect mature

microRNAs (481):
hsa-let-7a-5p, hsa-let-7b-5p, hsa-let-7c-5p, hsa-let-7e-5p, hsa-let-7f-5p, hsa-miR-1-3p, hsa-miR-1-5p, hsa-miR-100-5p, hsa-miR-106a-5p, hsa-miR-106b-5p, hsa-miR-1183, hsa-miR-1199-5p, hsa-miR-1207-5p, hsa-miR-122-5p, hsa-miR-1224-5p, hsa-miR-1226-3p, hsa-miR-1228-3p, hsa-miR-124-3p, hsa-miR-1245a, hsa-miR-1249-5p, hsa-miR-1250-3p, hsa-miR-1252-3p, hsa-miR-1252-5p, hsa-miR-1256, hsa-miR-125a-5p,
hsa-miR-125b-5p, hsa-miR-1263, hsa-miR-1264, hsa-miR-1273h-3p, hsa-miR-1277-5p, hsa-miR-128-3p, hsa-miR-1288-5p, hsa-miR-1292-5p, hsa-miR-1296-3p, hsa-miR-1296-5p, hsa-miR-1307-3p, hsa-miR-130a-5p, hsa-miR-130b-5p, hsa-miR-1321, hsa-miR-133a-3p, hsa-miR-133b, hsa-miR-137-3p, hsa-miR-141-5p, hsa-miR-142-3p, hsa-miR-143-3p, hsa-miR-145-5p, hsa-miR-146a-5p, hsa-miR-1470, hsa-miR-147a, hsa-miR-148a-5p,
hsa-miR-148b-3p, hsa-miR-149-3p, hsa-miR-149-5p, hsa-miR-150-3p, hsa-miR-152-3p, hsa-miR-153-5p, hsa-miR-1537-3p, hsa-miR-155-5p, hsa-miR-1587, hsa-miR-15a-5p, hsa-miR-15b-5p, hsa-miR-16-2-3p, hsa-miR-16-5p, hsa-miR-17-5p, hsa-miR-181a-5p, hsa-miR-185-5p, hsa-miR-186-5p, hsa-miR-18a-3p, hsa-miR-18a-5p, hsa-miR-18b-5p, hsa-miR-190a-3p, hsa-miR-1911-3p, hsa-miR-192-3p, hsa-miR-192-5p, hsa-miR-193b-3p,
hsa-miR-193b-5p, hsa-miR-195-3p, hsa-miR-195-5p, hsa-miR-196a-5p, hsa-miR-197-3p, hsa-miR-1972, hsa-miR-199a-5p, hsa-miR-199b-5p, hsa-miR-200a-5p, hsa-miR-200b-5p, hsa-miR-204-5p, hsa-miR-205-5p, hsa-miR-20a-3p, hsa-miR-20a-5p, hsa-miR-20b-5p, hsa-miR-211-5p, hsa-miR-2110, hsa-miR-212-3p, hsa-miR-214-3p, hsa-miR-215-5p, hsa-miR-216a-3p, hsa-miR-216b-3p, hsa-miR-218-5p, hsa-miR-219a-2-3p, hsa-miR-219a-5p,
hsa-miR-219b-3p, hsa-miR-22-5p, hsa-miR-221-3p, hsa-miR-223-5p, hsa-miR-23a-3p, hsa-miR-23b-3p, hsa-miR-23c, hsa-miR-24-3p, hsa-miR-2467-3p, hsa-miR-25-3p, hsa-miR-26a-5p, hsa-miR-26b-5p, hsa-miR-27a-3p, hsa-miR-27b-3p, hsa-miR-28-5p, hsa-miR-297, hsa-miR-299-5p, hsa-miR-29a-3p, hsa-miR-29a-5p, hsa-miR-29b-3p, hsa-miR-29c-3p, hsa-miR-302a-3p, hsa-miR-302b-3p, hsa-miR-302c-3p, hsa-miR-302d-3p,
hsa-miR-302e, hsa-miR-30a-3p, hsa-miR-30a-5p, hsa-miR-30b-5p, hsa-miR-30c-5p, hsa-miR-30d-3p, hsa-miR-30d-5p, hsa-miR-30e-3p, hsa-miR-30e-5p, hsa-miR-31-5p, hsa-miR-3120-3p, hsa-miR-3123, hsa-miR-3133, hsa-miR-3135b, hsa-miR-3136-3p, hsa-miR-3139, hsa-miR-3141, hsa-miR-3147, hsa-miR-3148, hsa-miR-3150a-3p, hsa-miR-3150b-3p, hsa-miR-3151-5p, hsa-miR-3153, hsa-miR-3156-5p, hsa-miR-3157-3p,
hsa-miR-3171, hsa-miR-3183, hsa-miR-3185, hsa-miR-32-5p, hsa-miR-3200-5p, hsa-miR-324-5p, hsa-miR-328-3p, hsa-miR-329-3p, hsa-miR-335-3p, hsa-miR-335-5p, hsa-miR-338-5p, hsa-miR-33a-5p, hsa-miR-340-3p, hsa-miR-342-3p, hsa-miR-34a-5p, hsa-miR-34c-5p, hsa-miR-3529-5p, hsa-miR-3609, hsa-miR-361-3p, hsa-miR-3611, hsa-miR-3619-5p, hsa-miR-362-3p, hsa-miR-3620-5p, hsa-miR-3622a-5p, hsa-miR-3646,
hsa-miR-3651, hsa-miR-3652, hsa-miR-3665, hsa-miR-3675-3p, hsa-miR-3678-3p, hsa-miR-3679-3p, hsa-miR-3681-3p, hsa-miR-3691-3p, hsa-miR-372-3p, hsa-miR-373-3p, hsa-miR-375-3p, hsa-miR-378g, hsa-miR-379-5p, hsa-miR-382-5p, hsa-miR-3911, hsa-miR-3915, hsa-miR-3918, hsa-miR-3919, hsa-miR-3924, hsa-miR-3925-5p, hsa-miR-3926, hsa-miR-3941, hsa-miR-3942-3p, hsa-miR-3943, hsa-miR-3976,
hsa-miR-3978, hsa-miR-423-3p, hsa-miR-424-5p, hsa-miR-4252, hsa-miR-4271, hsa-miR-4284, hsa-miR-4285, hsa-miR-4287, hsa-miR-4293, hsa-miR-4302, hsa-miR-4303, hsa-miR-4306, hsa-miR-4311, hsa-miR-4319, hsa-miR-4320, hsa-miR-4423-3p, hsa-miR-4425, hsa-miR-4430, hsa-miR-4433a-3p, hsa-miR-4433a-5p, hsa-miR-4433b-3p, hsa-miR-4437, hsa-miR-4443, hsa-miR-4445-5p, hsa-miR-4451,
hsa-miR-4455, hsa-miR-4463, hsa-miR-4469, hsa-miR-4480, hsa-miR-4481, hsa-miR-4482-3p, hsa-miR-4492, hsa-miR-4494, hsa-miR-4495, hsa-miR-4498, hsa-miR-449a, hsa-miR-449b-5p, hsa-miR-450a-2-3p, hsa-miR-4510, hsa-miR-4524a-3p, hsa-miR-4524b-3p, hsa-miR-4644, hsa-miR-4649-3p, hsa-miR-4650-3p, hsa-miR-4656, hsa-miR-4662a-5p, hsa-miR-4667-3p, hsa-miR-4671-5p, hsa-miR-4675, hsa-miR-4676-5p,
hsa-miR-4684-3p, hsa-miR-4684-5p, hsa-miR-4685-3p, hsa-miR-4689, hsa-miR-4690-3p, hsa-miR-4693-3p, hsa-miR-4699-3p, hsa-miR-4705, hsa-miR-4711-3p, hsa-miR-4721, hsa-miR-4723-3p, hsa-miR-4725-3p, hsa-miR-4727-5p, hsa-miR-4728-5p, hsa-miR-4733-3p, hsa-miR-4736, hsa-miR-4739, hsa-miR-4741, hsa-miR-4745-5p, hsa-miR-4753-3p, hsa-miR-4755-3p, hsa-miR-4755-5p, hsa-miR-4756-5p, hsa-miR-4763-3p, hsa-miR-4765,
hsa-miR-4768-3p, hsa-miR-4769-3p, hsa-miR-4779, hsa-miR-4781-5p, hsa-miR-4782-3p, hsa-miR-4784, hsa-miR-4786-3p, hsa-miR-4789-3p, hsa-miR-4789-5p, hsa-miR-4793-3p, hsa-miR-4793-5p, hsa-miR-4796-3p, hsa-miR-4796-5p, hsa-miR-4797-3p, hsa-miR-4797-5p, hsa-miR-483-3p, hsa-miR-484, hsa-miR-485-3p, hsa-miR-486-3p, hsa-miR-493-5p, hsa-miR-497-5p, hsa-miR-498-5p, hsa-miR-5001-5p, hsa-miR-5002-5p, hsa-miR-5006-3p,
hsa-miR-501-5p, hsa-miR-5011-5p, hsa-miR-502-5p, hsa-miR-508-3p, hsa-miR-508-5p, hsa-miR-5088-5p, hsa-miR-510-5p, hsa-miR-5100, hsa-miR-511-3p, hsa-miR-513a-5p, hsa-miR-518b, hsa-miR-5192, hsa-miR-5193, hsa-miR-5196-3p, hsa-miR-5197-5p, hsa-miR-519d-3p, hsa-miR-520a-3p, hsa-miR-520b-3p, hsa-miR-520c-3p, hsa-miR-520d-3p, hsa-miR-520e-3p, hsa-miR-526b-3p, hsa-miR-539-3p, hsa-miR-539-5p, hsa-miR-544a,
hsa-miR-545-5p, hsa-miR-548a-3p, hsa-miR-548ac, hsa-miR-548ae-3p, hsa-miR-548ah-3p, hsa-miR-548ah-5p, hsa-miR-548aj-3p, hsa-miR-548am-3p, hsa-miR-548aq-3p, hsa-miR-548ar-3p, hsa-miR-548az-3p, hsa-miR-548az-5p, hsa-miR-548bb-3p, hsa-miR-548c-3p, hsa-miR-548d-3p, hsa-miR-548e-3p, hsa-miR-548f-3p, hsa-miR-548h-3p, hsa-miR-548j-3p, hsa-miR-548t-5p, hsa-miR-548x-3p, hsa-miR-548z, hsa-miR-5580-3p, hsa-miR-5582-3p, hsa-miR-5582-5p,
hsa-miR-5584-3p, hsa-miR-5586-3p, hsa-miR-5591-3p, hsa-miR-567, hsa-miR-568, hsa-miR-5681b, hsa-miR-5683, hsa-miR-5685, hsa-miR-5692a, hsa-miR-5694, hsa-miR-5696, hsa-miR-5701, hsa-miR-574-5p, hsa-miR-575, hsa-miR-576-3p, hsa-miR-577, hsa-miR-579-3p, hsa-miR-586, hsa-miR-603, hsa-miR-605-5p, hsa-miR-6081, hsa-miR-6083, hsa-miR-6124, hsa-miR-6127, hsa-miR-6129,
hsa-miR-6130, hsa-miR-6132, hsa-miR-6133, hsa-miR-615-3p, hsa-miR-622, hsa-miR-623, hsa-miR-624-5p, hsa-miR-627-3p, hsa-miR-629-5p, hsa-miR-633, hsa-miR-6501-3p, hsa-miR-6504-3p, hsa-miR-651-3p, hsa-miR-6510-5p, hsa-miR-6512-3p, hsa-miR-6515-5p, hsa-miR-660-5p, hsa-miR-661, hsa-miR-664b-3p, hsa-miR-665, hsa-miR-671-5p, hsa-miR-6720-5p, hsa-miR-6732-5p, hsa-miR-6733-5p, hsa-miR-6738-3p,
hsa-miR-6739-5p, hsa-miR-6744-5p, hsa-miR-6751-3p, hsa-miR-6753-5p, hsa-miR-6760-5p, hsa-miR-6763-5p, hsa-miR-6766-3p, hsa-miR-6769b-3p, hsa-miR-6771-3p, hsa-miR-6773-3p, hsa-miR-6780b-5p, hsa-miR-6785-5p, hsa-miR-6786-3p, hsa-miR-6797-5p, hsa-miR-6805-5p, hsa-miR-6806-5p, hsa-miR-6807-5p, hsa-miR-6810-5p, hsa-miR-6817-5p, hsa-miR-6818-5p, hsa-miR-6829-5p, hsa-miR-6831-3p, hsa-miR-6832-3p, hsa-miR-6832-5p, hsa-miR-6836-5p,
hsa-miR-6838-5p, hsa-miR-6849-3p, hsa-miR-6857-5p, hsa-miR-6858-5p, hsa-miR-6867-3p, hsa-miR-6867-5p, hsa-miR-6875-3p, hsa-miR-6880-5p, hsa-miR-6883-5p, hsa-miR-6884-3p, hsa-miR-6886-3p, hsa-miR-6888-5p, hsa-miR-6892-3p, hsa-miR-6894-5p, hsa-miR-6895-5p, hsa-miR-7-5p, hsa-miR-708-5p, hsa-miR-7111-3p, hsa-miR-7113-3p, hsa-miR-7113-5p, hsa-miR-7150, hsa-miR-7154-3p, hsa-miR-7155-3p, hsa-miR-7159-3p, hsa-miR-7162-3p,
hsa-miR-744-3p, hsa-miR-744-5p, hsa-miR-759, hsa-miR-761, hsa-miR-762, hsa-miR-765, hsa-miR-766-3p, hsa-miR-766-5p, hsa-miR-7703, hsa-miR-7847-3p, hsa-miR-7848-3p, hsa-miR-7976, hsa-miR-7977, hsa-miR-8057, hsa-miR-8062, hsa-miR-8066, hsa-miR-8068, hsa-miR-8069, hsa-miR-8079, hsa-miR-8485, hsa-miR-874-3p, hsa-miR-9-5p, hsa-miR-92a-3p, hsa-miR-92b-3p, hsa-miR-93-5p,
hsa-miR-935, hsa-miR-938, hsa-miR-939-3p, hsa-miR-944, hsa-miR-99a-5p, hsa-miR-99b-5p
